Transcription factor: CSRNP1 (cysteine and serine rich nuclear protein 1)
Species: Homo sapiens
Database: ChEA3 tissue library, heart
Content: genes co-expressed with the factor in samples of this tissue

Co-expressed genes (300):
ZFP36, CH507-42P11.8, ITPRIP, KLF4, THBD, SOCS3, EGR2, NR4A1, TAMALIN, SLC19A2, ADAMTS4, ETS2, C11orf96, NR4A3, DUSP8, BHLHE40, APOLD1, CXCL2, NFIL3, EGR1, PPP1R15A, SERTAD1, HSPA1B, SELE, MCL1,
FOSL2, BCL3, MAFF, CX3CL1, RNF122, CYTH1, ATF3, RHOB, CDC42EP4, GPR4, IRF7, DNAJA4, DTX1, BATF3, JUNB, HSPA1A, DLL1, BIRC3, FES, PIM3, ZNF331, RASSF1, AREG, BAG3, STOM,
NFKBIA, IL6R, FUT1, OTUD1, PITPNC1, RASIP1, MAFK, CH25H, DUSP1, SBNO2, NR4A2, DGKD, JUND, SLC25A28, JUN, EDNRB, PITPNM2, MAP3K14, TSPYL2, MAP3K6, RAB20, NDRG1, CEBPB, PCDHB4, DUSP2,
S1PR1, OTUD7A, SCARF1, SLC43A3, FOSB, KLF10, CEBPD, RRAD, XIRP1, HEYL, DLL4, MKNK2, PHF1, HES4, GCH1, GADD45G, ANKRD9, DNAJB1, SDC4, TRIB1, IRF1, ESAM, CSF3, ICOSLG, RALGDS,
FAM107A, PTGER4, LTBP4, PDK4, CCL8, AC093838.4, VSIG2, MOB3C, IFNGR1, ELL2, SH3GL1P3, NFKB2, BCL6, CRISPLD2, RND1, PLSCR1, METRNL, ARC, KCNK7, CD55, SIK1, SELENOK, EFNA1, PLPP3, TDRD10,
CHST7, OASL, CCL4, UBC, IL15RA, SLCO4A1, PHC2, GSN, IL33R, SCHIP1, ADGRG1, SLC66A2, LMBR1L, A4GALT, UBALD1, IL3RA, LCAT, GRK5, SLC12A7, LONRF3, PIGA, HBEGF, TM2D3, SOX10, JMJD6,
RP5-934G17.6, TNFRSF4, GPR3, SMIM12, CASKIN2, SEMA3B, ILKAP, AC255361.1, TMEM70, HSPB1, CCL2, DBNDD2, NOD2, HMOX2, DUSP22, PLA2G5, USP2, RFX2, PPP1R12C, UBE2B, CIAO2B, GRAMD4, HSPH1, KLHL21, INPP1,
DNAH17, PRXL2C, MRPS24, ABRA, TOB2, DENND4B, CLDN5, PPP2CB, TCIM, DOCK6, HSP90AA1, PADI4, PHF2, TBC1D25, ERCC1, POLR3E, FBXW4P1, BCL7B, FOS, BCAS2, MAP1LC3A, ELF1, HSPA6, URGCP, HIVEP3,
ARHGAP27, IFRD2, CEACAM19, TNFRSF6B, HLA-E, MRPL38, FBXW4, EFCC1, CHADL, TMEM205, NOS3, YBX3, TMEM204, MAN2C1, PARVB, HSPB8, NR1H2, BCL2L2, MPP3, MEF2D, DNAJB5, FBRSL1, PHLDB1, NDUFB11, INTS11,
ENTPD6, SH2D3C, COX4I1, MAF1, SDR39U1, SPRY1, LIMS2, GPAT3, NDUFB7, KCNK13, YJU2B, GYPC, USP36, MAP3K3, SPG7, CYC1, FBXW5, TNIP2, GIMAP5, SLC25A19, FFAR3, RELA, NDUFA13, SHROOM1, IL1RN,
GTPBP6, UCN, ELL, FLCN, MAP2K3, SOX18, CD83, GPAT2, PTGDS, NDUFS8, FLOT1, USE1, REXO1, SRF, NAMPT, RASL11A, TLE2, FAM43A, CHMP4BP1, NDUFB10, TRAPPC2B, CLEC1A, PNPLA2, MARCHF9, ARAP3,
RASGRP2, EGFL7, CTU2, POU6F1, EEFSEC, SGCA, NENF, CDK2AP2, MCF2L, SLC6A8, CH507-9B2.1, NFKBIZ, FN3K, FBXO31, ZBTB21, LCP2, UBE2QL1, GJA4, GAS7, RPL35P6, SLAMF1, SPARCL1, GADD45B, ITGAX, KLF6
